Phenotype: coarse facial features
Species: Mus musculus
Database: Mouse Genome Informatics, Mammalian Phenotype annotations of single-gene genotypes
Description: absence of fine and sharp appearance of facial features, usually because of rounded and heavy features or thickened skin with or without thickening of subcutaneous and bony tissues
Identifier: MP:0030074
Synonyms: coarse face; coarse faces; coarse facial appearance
Parent terms: is a abnormal face shape

Genes whose perturbation gives this phenotype (2):
- Gnptab (N-acetylglucosamine-1-phosphate transferase, alpha and beta subunits): Gnptab<tm1Dkji>/Gnptab<tm1Dkji> PMID:26857995
- Ids (iduronate 2-sulfatase): Ids<tm1Eto>/Ids<tm1Eto> PMID:22704483; Ids<tm1Dkji>/Y PMID:20652491
